Organism: Rattus norvegicus
Source: Alliance of Genome Resources disease annotations
Evidence codes: IEA electronic annotation

Associated genes (1):
- Nsf (N-ethylmaleimide sensitive factor, vesicle fusing ATPase): implicated via orthology, IEA based on NSF (Hsa)

Disease: developmental and epileptic encephalopathy 96
A developmental and epileptic encephalopathy characterized by onset of seizures in the first days or weeks of life that has material basis in heterozygous mutation in the NSF gene on chromosome 17q21.
Identifier: DOID:0070377
Synonyms: DEE96
Parent terms: is a autosomal dominant disease; is a developmental and epileptic encephalopathy
